Organism: Drosophila melanogaster
Source: Gene Ontology annotations
Aspect: cellular component
Evidence codes: IDA direct assay

Genes annotated directly (1):
- caps (capricious): located in, IDA PMID:19270171

GO term: muscle cell projection
A prolongation or process extending from a muscle cell. A muscle cell is a mature contractile cell, commonly known as a myocyte. This cell has as part of its cytoplasm myofibrils organized in various patterns.
Identifier: GO:0036194
Synonyms: myocyte projection
Parent terms: is a plasma membrane bounded cell projection
